Organism: Rattus norvegicus
Source: miEAA, miRBase Seed family mature

microRNAs (1):
- rno-miR-201-3p

microRNA set: GAACAGC
